UROD (Homo sapiens): relations recorded in MSigDB transcription factor motif sets

UROD has its expression controlled by GATA1; LMO2; MSX1; TFDP1.